male reproductive system disease
Rattus norvegicus, Rat Genome Database disease ontology annotations

A reproductive system disease that affects male reproductive organs.

Identifier: DOID:48
Synonyms: male genital disease; male genital diseases
Parent terms: is a reproductive system disease; is a Male Urogenital Diseases
Child terms with annotated genes: epididymis disease (4); spermatic cord torsion (2); male infertility (332); varicocele (11); penile disease (128); sexual dysfunction (52); testicular disease (460); prostate disease (1815); infertility (415); Male Genital Neoplasms (1965); Penis Agenesis (41); Sexually Transmitted Diseases (233)
Further genes annotated only to more specific terms: 2686
Evidence codes: ISO sequence orthology

Genes annotated directly (1):
- Ar (androgen receptor): ISO from CTD PMID:25434310
